Organism: Mycobacterium tuberculosis H37Rv
Source: iModulonDB, dataset modulome
Method: independent component analysis of an RNA expression compendium
Expression variance explained: 0.06%

Member genes:
- whiB6 (Rv3862c): transcriptional regulator WhiB6 [Function unknown]
- espL (Rv3880c): ESX-1 secretion-associated protein EspL [Replication, recombination and repair]

iModulon: EspL KO iModulon
Function: Single Gene iModulon that captures EspL knockout
Category: KO
Overlap with the known regulon: precision 0%, recall 0%
